Organism: Gallus gallus
Source: Gene Ontology annotations
Aspect: biological process
Evidence codes: IEA electronic annotation

Genes annotated directly (1):
- LOC107051813 (prostaglandin D2 receptor-like): involved in, IEA

GO term: cellular response to prostaglandin D stimulus
Any process that results in a change in state or activity of a cell (in terms of movement, secretion, enzyme production, gene expression, etc.) as a result of a prostagladin D stimulus.
Identifier: GO:0071799
Parent terms: is a cellular response to prostaglandin stimulus; is a response to prostaglandin D; is a cellular response to alcohol; is a cellular response to ketone
